phosphatidylethanolamine binding
Xenopus tropicalis, Gene Ontology annotations

Binding to a phosphatidylethanolamine, a class of glycerophospholipids in which a phosphatidyl group is esterified to the hydroxyl group of ethanolamine.

Identifier: GO:0008429
Parent terms: is a phospholipid binding
Aspect: molecular function
Evidence codes: IBA biological aspect of ancestor

Genes annotated directly: enables, IBA (22):
- LOC105945363 (extended synaptotagmin-1)
- map1lc3c (microtubule associated protein 1 light chain 3 gamma)
- LOC101732711 (extended synaptotagmin-1)
- LOC116409817 (extended synaptotagmin-1-like)
- LOC116407959 (extended synaptotagmin-1-like)
- map1lc3b (microtubule associated protein 1 light chain 3 beta)
- gabarap (GABA(A) receptor-associated protein)
- map1lc3a (microtubule associated protein 1 light chain 3 alpha)
- esyt1 (extended synaptotagmin-like protein 1)
- esyt3 (extended synaptotagmin protein 3)
- LOC100493446 (extended synaptotagmin-1)
- LOC100487148 (extended synaptotagmin-1)
- LOC116407929 (extended synaptotagmin-3-like)
- esyt2 (extended synaptotagmin-like protein 2)
- LOC116409673 (extended synaptotagmin-1-like)
- LOC116407976 (extended synaptotagmin-1-like)
- gabarapl2 (GABA(A) receptor-associated protein like 2)
- LOC100496229 (microtubule-associated proteins 1A/1B light chain 3C)
- LOC116411089 (extended synaptotagmin-1-like)
- LOC101732649 (extended synaptotagmin-1)
- gabarapl1 (GABA(A) receptor-associated protein like 1)
- LOC100493597 (extended synaptotagmin-1)
